Transcription factor: pha-2 (Homeobox protein HEX homolog pha-2)
Organism: Caenorhabditis elegans
Source: TF2DNA, genes with a predicted binding site upstream (part 2 of 3)

Predicted targets, continued:
F52B5.7, F52C12.6, F52D10.2, F52E1.14, F52E1.17, F52E1.2, F52E1.3, F52E1.5, F52E10.2, F52E10.4, F52F12.8, F52F12.9, F52H2.3, F52H2.5, F53A2.1, F53A2.11, F53A2.3, F53A9.3, F53A9.6, F53A9.8, F53B1.2, F53B1.8, F53B2.1, F53B2.8, F53B3.3,
F53B3.6, F53B6.4, F53B6.7, F53B7.4, F53C11.1, F53C11.4, F53C3.1, F53C3.3, F53E10.3, F53E10.6, F53F1.3, F53F1.6, F53F10.1, F53F10.8, F53F4.11, F53F4.15, F53F4.4, F53F4.7, F53G12.13, F53G12.8, F53G2.8, F53H2.1, F53H4.3, F53H4.4, F53H4.6,
F53H8.3, F54A3.5, F54A3.6, F54B11.11, F54B11.7, F54B3.1, F54B3.2, F54C8.6, F54C8.7, F54C9.14, F54C9.7, F54C9.9, F54D1.1, F54D11.4, F54D12.10, F54D12.11, F54D12.4, F54D12.9, F54D5.15, F54D5.17, F54D5.23, F54D5.7, F54D5.9, F54E2.4, F54E4.2,
F54E4.4, F54E7.6, F54F11.1, F54F12.2, F54F2.9, F54F7.2, F54F7.3, F54F7.8, F54G2.1, F54G2.2, F54H12.4, F54H12.5, F54H12.7, F54H12.8, F54H5.2, F54H5.5, F55A11.1, F55A11.11, F55A11.6, F55A12.2, F55A3.6, F55A4.3, F55A4.7, F55B11.2, F55B11.3,
F55B11.4, F55B11.7, F55B12.2, F55C10.5, F55C12.4, F55C7.2, F55C9.15, F55D12.5, F55E10.4, F55F10.1, F55F3.4, F55G1.6, F55G1.7, F55G11.1, F55G11.10, F55G11.2, F55G7.1, F55G7.3, F55G7.4, F55G7.5, F55H12.3, F55H12.7, F55H2.7, F55H2.8, F56A11.7,
F56A4.2, F56A4.3, F56A4.4, F56A4.5, F56A6.5, F56A8.8, F56A8.9, F56C3.1, F56C3.5, F56C4.2, F56C4.4, F56D2.2, F56D2.3, F56D2.5, F56D2.8, F56D3.1, F56D5.2, F56D5.3, F56D6.12, F56D6.6, F56D6.8, F56D6.9, F56F4.4, F56F4.8, F56H11.2,
F56H11.6, F56H6.1, F56H6.7, F56H9.6, F57B1.6, F57B1.9, F57B10.8, F57B9.1, F57C2.4, F57C2.5, F57E7.2, F57F5.3, F57G12.2, F57G4.1, F57G4.10, F57G4.11, F57G9.3, F57G9.7, F58A3.4, F58A4.1, F58A4.2, F58A6.5, F58B3.4, F58B6.1, F58D12.3,
F58D2.4, F58D2.5, F58D5.8, F58E2.3, F58E2.4, F58E2.5, F58E6.13, F58E6.5, F58E6.6, F58F12.2, F58F12.3, F58F6.3, F58F6.6, F58F9.1, F58F9.10, F58F9.6, F58F9.9, F58G1.13, F58G1.2, F58G1.8, F58G1.9, F58H1.8, F59A1.11, F59A1.12, F59A1.13,
F59A1.15, F59A3.13, F59A3.7, F59A6.12, F59A6.4, F59A7.12, F59A7.2, F59A7.8, F59B1.10, F59B1.2, F59B1.8, F59B10.2, F59B10.6, F59B2.12, F59B2.15, F59B2.3, F59B2.8, F59B2.9, F59B8.1, F59C12.4, F59C6.18, F59C6.3, F59D12.2, F59D12.5, F59E11.5,
F59E12.8, F59F3.6, F59F4.3, F59F5.3, F59F5.4, F59F5.7, F59H6.14, faah-1, faah-4, faah-5, fah-1, fahd-1, famh-136, famk-1, far-2, far-5, far-6, far-7, fars-1, fask-1, fasn-1, fat-7, fax-1, fbf-2, fbp-1,
fbxa-10, fbxa-100, fbxa-104, fbxa-106, fbxa-108, fbxa-11, fbxa-114, fbxa-115, fbxa-116, fbxa-118, fbxa-125, fbxa-127, fbxa-128, fbxa-131, fbxa-139, fbxa-140, fbxa-143, fbxa-144, fbxa-145, fbxa-147, fbxa-150, fbxa-152, fbxa-158, fbxa-16, fbxa-162,
fbxa-163, fbxa-164, fbxa-165, fbxa-166, fbxa-168, fbxa-169, fbxa-170, fbxa-171, fbxa-172, fbxa-174, fbxa-176, fbxa-178, fbxa-179, fbxa-18, fbxa-181, fbxa-183, fbxa-185, fbxa-192, fbxa-194, fbxa-195, fbxa-196, fbxa-197, fbxa-2, fbxa-201, fbxa-202,
fbxa-209, fbxa-210, fbxa-213, fbxa-218, fbxa-22, fbxa-222, fbxa-223, fbxa-25, fbxa-3, fbxa-30, fbxa-31, fbxa-32, fbxa-35, fbxa-36, fbxa-37, fbxa-38, fbxa-43, fbxa-44, fbxa-45, fbxa-46, fbxa-5, fbxa-53, fbxa-56, fbxa-57, fbxa-6,
fbxa-63, fbxa-64, fbxa-65, fbxa-67, fbxa-69, fbxa-73, fbxa-75, fbxa-76, fbxa-77, fbxa-79, fbxa-82, fbxa-86, fbxa-88, fbxa-90, fbxa-94, fbxa-95, fbxa-98, fbxb-1, fbxb-10, fbxb-100, fbxb-102, fbxb-105, fbxb-114, fbxb-115, fbxb-117,
fbxb-119, fbxb-13, fbxb-14, fbxb-15, fbxb-16, fbxb-25, fbxb-28, fbxb-30, fbxb-34, fbxb-41, fbxb-45, fbxb-49, fbxb-5, fbxb-50, fbxb-53, fbxb-57, fbxb-60, fbxb-66, fbxb-68, fbxb-69, fbxb-74, fbxb-80, fbxb-81, fbxb-82, fbxb-83,
fbxb-84, fbxb-85, fbxb-88, fbxb-9, fbxb-92, fbxb-98, fbxc-14, fbxc-16, fbxc-18, fbxc-22, fbxc-27, fbxc-29, fbxc-33, fbxc-34, fbxc-35, fbxc-44, fbxc-45, fbxc-49, fbxc-51, fbxc-53, fbxc-55, fbxc-58, fbxl-3, fbxl-4, fce-1,
fdgt-2, fdr-1, fecl-1, feh-1, fer-1, ferl-1, fhip-1, fig-1, figl-1, fil-1, fil-2, fip-3, fip-4, fip-7, fipr-10, fipr-11, fipr-12, fipr-13, fipr-16, fipr-18, fipr-19, fipr-2, fipr-20, fipr-22, fipr-23,
fipr-25, fipr-26, fipr-29, fipr-3, fipr-6, fipr-7, fipr-8, fipr-9, fkb-4, fkb-8, fkh-2, fkh-3, fkh-5, fkh-7, fkh-8, flap-1, fld-1, flh-1, flh-2, fli-1, flor-1, flp-10, flp-12, flp-13, flp-14,
flp-15, flp-16, flp-2, flp-21, flp-28, flp-3, flp-34, flp-6, flp-7, flp-9, flr-1, flr-4, fmi-1, fmo-2, fmo-4, fnci-1, fntb-1, fog-1, fog-2, folt-2, folt-3, fox-1, fpn-1.1, frh-1, frk-1,
frm-1, frm-5.1, frm-7, frpr-1, frpr-13, frpr-16, frpr-2, frpr-21, frpr-3, frpr-5, frpr-6, fshr-1, ftn-2, ftr-1, fubl-1, fut-2, fut-6, fut-8, fzo-1, gad-1, gadr-1, gadr-2, gadr-3, gap-2, gar-1,
gas-1, gba-4, gbh-1, gbh-2, gcc-1, gck-1, gck-3, gck-4, gcna-1, gcp-2.2, gcp-2.3, gcs-1, gcsh-1, gcsh-2, gcy-1, gcy-15, gcy-19, gcy-2, gcy-20, gcy-21, gcy-23, gcy-25, gcy-5, gegf-1, gei-1,
gei-17, gen-1, ges-1, gex-2, gex-3, gfi-1, gfm-1, gfrp-1, gid-2, gip-1, gip-2, gipc-1, git-1, gla-3, glam-4, glb-11, glb-12, glb-15, glb-2, glb-21, glb-23, glb-30, glb-32, glb-5, glb-8,
glct-1, glct-2, glct-3, glct-4, glct-5, gldi-1, gldi-3, gldi-5, glel-1, glf-1, glh-3, glit-1, gln-2, gln-3, gln-5, gln-6, glna-1, glna-2, glo-1, glo-2, glo-3, glo-4, glp-1, glr-1, glr-3,
glr-5, glr-6, glr-7, glr-8, glr-9, glrx-22, glrx-5, gls-1, glt-5, gly-1, gly-10, gly-13, gly-18, gly-19, gly-21, gly-3, gly-4, gly-6, gly-7, gmap-3, gmeb-2, gmps-1, gna-2, gob-1, gogo-1,
golg-2, golg-4, golg-5, gon-1, gon-14, gon-4, gop-1, gop-3, got-1.1, got-2.1, gpa-12, gpa-17, gpa-2, gpa-3, gpa-6, gpa-9, gpaa-1, gpb-1, gpb-2, gpcp-2, gpd-2, gpd-3, gpdh-2, gpdh-3, gpla-1,
gpr-1, gpr-158, gpx-4, gpx-7, grd-13, grd-15, grd-2, grd-3, grd-8, grdn-1, grk-1, grk-2, grl-1, grl-11, grl-13, grl-16, grl-17, grl-18, grl-23, grl-25, grl-26, grl-27, grl-28, grl-29, grl-30,
grl-31, grl-4, grl-5, grl-6, grl-7, grld-1, gskl-1, gsnl-1, gsp-4, gss-1, gst-1, gst-10, gst-11, gst-13, gst-18, gst-19, gst-20, gst-27, gst-29, gst-3, gst-30, gst-31, gst-32, gst-33, gst-4,
gst-42, gst-44, gst-5, gstk-2, gsy-1, gta-1, gtap-2, gtf-2A2, gtf-2E2, gtf-2H1, gtf-2H3, gtf-2H4, gtl-1, gtnt-1, gtnt-10, gtnt-12, gtnt-13, gtnt-14, gtnt-16, gtnt-2, gtnt-20, gtnt-23, gtnt-24, gtnt-29, gtnt-3,
gtnt-31, gtnt-32, gtnt-39, gtnt-46, gtnt-47, gtnt-48, gtnt-52, gtnt-53, gtnt-57, gtnt-8, gtr-1, gur-4, gur-5, gyg-2, H01G02.1, H01G02.3, H01G02.4, H01M10.1, H02F09.2, H03E18.1, H03E18.2, H03G16.1, H03G16.5, H03G16.6, H04D03.4,
H04D03.6, H04M03.11, H04M03.12, H05C05.3, H05L14.1, H05O09.3, H06A10.1, H06H21.36, H06H21.8, H06I04.5, H08J11.2, H08M01.1, H09F14.1, H09G03.1, H10D12.2, H10D18.5, H10E21.4, H11E01.2, H11E01.3, H12D21.10, H12D21.2, H12D21.6, H12D21.9, H12I13.2, H12I13.3,
H12I13.5, H12I13.6, H12I19.115, H12I19.116, H12I19.8, H13N06.2, H14A12.3, H14A12.5, H17B01.2, H20E11.1, H20E11.2, H20E11.3, H20J04.1, H21P03.10, H23L24.1, H25K10.1, H27A22.1, H27M09.5, H28G03.2, H29C22.1, H32K16.2, H34I24.1, H35B03.1, H38K22.6, H39E23.3,
H40L08.1, H40L08.2, H41C03.2, H41C03.3, H43E16.1, haao-1, hacd-1, haf-2, haf-4, haf-9, hal-2, haly-1, hap-1, haps-1, har-1, har-2, hasp-1, hbs-1, hcp-1, hcp-3, hcp-4, hda-1, hda-11, hda-2, hdl-1,
hel-1, helq-1, hen-1, heri-1, hex-3, hex-4, hex-5, hgap-1, hgap-2, hgo-1, hhat-1, hid-1, hil-6, hil-8, him-10, him-14, him-17, him-18, him-4, him-6, him-8, hinf-1, hint-1, hint-3, his-12,
his-13, his-25, his-29, his-30, his-31, his-32, his-33, his-34, his-43, his-45, his-46, his-55, his-56, his-59, his-60, his-71, his-74, his-9, hizr-1, hlb-1, hlh-11, hlh-12, hlh-14, hlh-15, hlh-2,
hlh-27, hlh-29, hlh-6, hmbx-1, hmg-20, hmg-4, hmg-6, hmgr-1, hmgs-1, hmit-1.1, hmr-1, hmt-1, hog-1, homt-1, hop-1, hosl-1, hot-2, hot-3, hpa-1, hpa-2, hpl-1, hpo-11, hpo-15, hpo-18, hpo-28,
hpo-29, hpo-30, hpo-33, hpo-37, hpo-39, hpo-6, hpo-7, hprt-1, hpx-2, hrde-1, hrde-2, hrg-10, hrg-11.4, hrg-14, hrg-5, hrg-9, hrpa-2, hrpf-1, hsd-1, hse-5, hsf-1, hsf-2, hsp-12.3, hsp-16.20, hsp-25,
hsp-3, hsp-4, hsp-43, hsp-6, hsp-75, hsp-90, hsr-9, hst-1, hst-2, hst-3.1, hst-3.2, hst-6, htrl-1, htz-1, hum-1, hum-2, hum-4, hum-5, hus-1, hxk-2, iars-1, iars-2, icd-2, icl-1, icp-1,
icpp-55, idh-1, idha-1, idpa-3, idpb-2, idpb-4, idpb-5, idpc-2, idpc-3, idpp-10, idpp-11, idpp-13, idpp-15, idpp-5, idpp-6, idpp-9, ifa-1, ifa-3, ifas-2, ifb-1, ifd-2, ife-3, ifet-1, iffb-1, ifo-1,
ifp-1, ift-139, ift-20, ift-43, ifta-1, igcm-2, igdb-1, igdb-3, igeg-2, iglr-2, ilc-17.1, ilcr-2, ile-2, ilys-3, ilys-5, ima-3, imb-2, immt-1, imph-1, inf-1, inpp-1, ins-1, ins-17, ins-20, ins-21,
ins-23, ins-24, ins-3, ins-32, ins-35, ins-37, ins-39, ins-7, ins-8, ins-9, insc-1, ints-7, ints-8, inx-10, inx-11, inx-13, inx-17, inx-19, inx-22, inx-6, inx-8, inx-9, ipgm-1, ipla-3, ipla-4,
ipla-5, ipla-6, ipmk-1, ire-1, irg-1, irg-2, irg-5, irg-6, irg-7, irk-1, irk-2, irk-3, irld-10, irld-12, irld-13, irld-17, irld-20, irld-22, irld-24, irld-26, irld-28, irld-29, irld-31, irld-35, irld-37,
irld-38, irld-40, irld-41, irld-43, irld-44, irld-48, irld-49, irld-51, irld-52, irld-53, irld-56, irld-57, irld-58, irld-6, irld-63, irld-65, irld-67, irld-7, irld-9, irx-1, iscu-1, istr-1, isy-1, itm-2, itr-1,
itsn-1, ivd-1, ivns-1, jac-1, jamp-1, JC8.16, jkk-1, jmjd-1.2, jmjd-3.2, jmjd-4, jmjd-5, jnk-1, jph-1, K01A11.1, K01A12.3, K01A2.3, K01A2.4, K01A2.5, K01A6.7, K01A6.8, K01D12.1, K01D12.15, K01F9.2, K01H12.4, K02A2.5,
K02B12.2, K02B12.6, K02B9.3, K02C4.5, K02D10.3, K02E10.4, K02E10.5, K02E10.6, K02E11.10, K02E11.4, K02E11.9, K02E2.1, K02E2.6, K02E2.8, K02E7.1, K02E7.11, K02E7.4, K02E7.6, K02F3.2, K02F3.9, K02G10.15, K02H11.9, K03A1.4, K03B4.8, K03B8.8,
K03C7.3, K03D3.2, K03H1.11, K03H1.13, K03H1.9, K03H4.2, K03H6.5, K03H9.3, K04A8.1, K04A8.10, K04A8.2, K04A8.3, K04B12.2, K04C1.3, K04C1.5, K04C2.2, K04C2.5, K04F1.1, K04F10.3, K04G11.3, K04G2.4, K04H4.5, K04H8.2, K05B2.4, K05D4.9,
K05F6.10, K05F6.8, K05G3.2, K06A4.6, K06A4.7, K06A9.3, K06B4.4, K06C4.7, K06H6.5, K06H7.8, K07A1.10, K07A1.15, K07A1.4, K07A12.1, K07A12.5, K07A12.8, K07B1.4, K07C5.13, K07C5.3, K07D4.2, K07D4.4, K07D4.6, K07E1.1, K07E3.2, K07E3.9,
K07E8.1, K07E8.6, K07F5.17, K07F5.6, K07F5.7, K07F5.8, K07G5.5, K07H8.11, K07H8.12, K07H8.2, K07H8.5, K07H8.8, K07H8.9, K08B12.3, K08B4.7, K08B5.2, K08C9.10, K08C9.5, K08D10.10, K08D10.5, K08D12.8, K08D8.1, K08D8.12, K08D8.2, K08D8.4,
K08D8.5, K08D8.7, K08D9.4, K08E4.2, K08E4.7, K08E4.8, K08E7.5, K08E7.8, K08F4.12, K08F4.5, K08F9.3, K08H10.10, K08H10.6, K08H2.10, K08H2.5, K08H2.7, K09A9.8, K09B11.4, K09B3.1, K09C4.10, K09C4.5, K09C4.7, K09C4.9, K09C6.1, K09C6.10,
K09C6.6, K09C6.8, K09C6.9, K09C8.2, K09C8.7, K09E2.2, K09E2.3, K09E3.4, K09E3.7, K09E9.1, K09E9.4, K09E9.7, K09F6.4, K09F6.5, K09H11.4, K09H11.6, K09H11.9, K10B2.4, K10B3.1, K10B3.5, K10B4.3, K10C2.2, K10C2.6, K10C2.7, K10C2.8,
K10C9.4, K10D11.2, K10D11.3, K10D11.6, K10D3.8, K10D6.3, K10D6.4, K10F12.7, K10G4.15, K10G4.16, K10G4.3, K10G6.9, K10G9.2, K10H10.12, K10H10.13, K10H10.5, K10H10.6, K10H10.9, K11C4.2, K11D12.11, K11D12.13, K11D2.1, K11E4.1, K11E8.7, K11H12.3,
K11H12.6, K11H12.7, K11H3.2, K11H3.4, K11H3.8, K12B6.6, K12B6.8, K12C11.1, K12D12.5, K12D9.1, K12H4.5, K12H4.7, kars-1, kbp-4, kbp-5, kcc-1, kcc-2, kcc-3, kcnl-1, kcnl-2, kcnl-4, kin-10, kin-15, kin-16, kin-18,
kin-19, kin-20, kin-23, kin-24, kin-26, kin-29, kin-32, kin-33, kin-4, kin-5, kin-6, klf-3, klo-1, klo-2, klp-12, klp-16, klp-3, klp-4, klp-6, knl-2, kola-3, kqt-1, ksr-1, kup-1, kvs-2,
kvs-4, kynu-1, laat-1, lact-5, lact-6, lag-2, lagr-1, lam-2, lap-2, lars-1, lbp-1, lbp-2, lbp-3, lbp-7, lbp-8, lbp-9, ldh-1, lec-3, lec-5, lec-6, lec-8, lect-2, lelo-1, lelo-4, lem-3,
lem-4, leo-1, let-19, let-23, let-413, let-504, let-522, let-60, let-607, let-716, let-754, let-765, let-858, lev-1, lfi-1, lgc-1, lgc-11, lgc-12, lgc-13, lgc-15, lgc-16, lgc-20, lgc-21, lgc-24, lgc-25,
lgc-26, lgc-27, lgc-33, lgc-35, lgc-40, lgc-41, lgc-44, lgc-5, lgc-50, lgc-51, lgc-54, lgc-9, lge-1, lgg-2, lgl-1, lgmn-1, lgx-1, lhfp-4, lhpp-1, lido-1, lido-10, lido-11, lido-16, lido-5, lido-6,
lido-7, lido-9, lim-4, lim-7, lim-8, lim-9, lin-10, lin-11, lin-12, lin-23, lin-25, lin-28, lin-3, lin-37, lin-39, lin-41, lin-44, lin-45, lin-53, lin-56, lin-59, lin-65, linc-1, linc-114, lip-1,
lipl-2, lipl-5, lipl-6, lips-11, lips-12, lips-13, lips-14, lips-15, lips-16, lips-17, lips-5, lips-8, lir-3, lis-1, lit-1, lite-1, lmbr-1, lmd-1, lmd-2, lmd-5, lmp-1, lmtr-2, lnkn-1, lon-2, lon-3,
lotr-1, lov-1, lpd-3, lpd-6, lpd-7, lpin-1, lpr-1, lpr-2, lpr-3, lpr-4, lpr-5, lpr-7, lrk-1, lron-10, lron-11, lron-15, lron-3, lron-7, lron-8, lron-9, lrp-1, lrp-2, lrpc-1, lrr-1, lrx-1,
lsl-1, lsm-1, lsm-8, lst-5, lst-6, lsy-13, lsy-27, ltah-1.1, ltah-1.2, luc-7L, lurp-2, lurp-3, lurp-4, lys-1, lys-3, lys-7, lys-9, M01A12.4, M01A8.1, M01B12.4, M01B2.13, M01E10.3, M01F1.4, M01G12.10, M01G12.6,
M01G12.7, M01G12.9, M01G5.1, M01H9.3, M02D8.2, M02D8.3, M02F4.1, M02F4.2, M02G9.4, M02H5.8, M03A1.3, M03B6.5, M03C11.9, M03D4.4, M03E7.2, M03F4.4, M03F8.5, M03F8.6, M03F8.7, M04B2.4, M04B2.7, M04C3.1, M04C3.2, M04D5.4, M05B5.1,
M05B5.3, M05B5.7, M05D6.1, M05D6.3, M05D6.5, M05D6.8, M106.2, M110.10, M110.8, M116.1, M116.5, M117.1, M142.5, M142.8, M151.2, M153.3, M153.5, M162.15, M162.5, M163.6, M163.7, M176.4, M176.5, M18.3, M195.4,
M199.7, M199.8, M28.2, M28.4, M57.1, M57.2, M60.4, M60.6, M7.12, M70.1, M88.3, M88.4, maa-1, mab-20, mab-5, maco-1, madd-3, madd-4, madf-1, madf-2, madf-3, madf-4, madf-6, maea-1, mafr-1,
mag-1, mage-1, magi-1, magu-3, mai-1, mak-1, mak-2, malt-1, mam-2, mam-7, mam-8, manf-1, mans-2, maph-9, marc-3, marc-4, mask-1, mat-1, math-13, math-16, math-18, math-20, math-22, math-23, math-24,
math-30, math-35, math-37, math-38, math-4, math-42, math-45, math-46, math-5, math-50, math-7, mau-2, mau-8, max-1, mbd-2, mbk-2, mboa-2, mboa-3, mboa-4, mboa-5, mbr-1, mbtr-1, mbug-1, mca-1, mcm-2,
mcm-3AP, mcm-5, mcm-6, mcm-7, mct-4, mct-6, mcu-1, mdf-1, mdf-2, mdh-2, mdss-1, mdt-1.2, mdt-10, mdt-18, mdt-20, mdt-26, mdt-27, mdt-28, mdt-30, mdt-31, mdt-4, mdt-6, mdt-8, mdt-9, mec-10,
mec-14, mec-18, mec-5, mec-9, meg-1, meg-3, mekk-3, mel-11, mel-26, mel-32, mel-46, melo-2, memb-2, memi-1, memo-1, men-1, mes-4, mes-6, mesp-1, metl-1, metl-13, metl-17, metl-2, metl-6, metl-9,
mett-10, mex-1, mex-6, mfap-1, mff-2, mfsd-10, mfsd-8.1, mfsd-8.5, mgl-1, mgrn-1, mib-1, mics-1, micu-3, mif-4, mig-1, mig-10, mig-13, mig-14, mig-15, mig-18, mig-22, mig-23, mig-32, mig-5, mig-6,
miga-1, mina-1, mip-1, mip-2, mir-8199, miro-2, mjl-1, mkk-4, mks-3, mks-6, mksr-1, mksr-2, mlc-2, mlc-5, mlc-7, mlcd-1, mlck-1, mls-2, mlst-8, mlt-10, mlt-2, mlt-8, mltn-1, mltn-12, mltn-13,
mltn-4, mltn-8, mmaa-1, mms-19, mnk-1, mob-1, mob-2, mob-3, moc-1, moc-2, moc-5, mod-1, moe-3, mog-1, mog-4, mog-5, mog-7, molo-1, mom-2, mom-4, moma-1, mop-25.2, mpk-2, mppa-1, mppe-1,
mps-2, mps-3, mps-4, mpst-1, mpst-4, mpz-1, mpz-3, mpz-4, mpz-6, mrg-1, mrp-2, mrp-6, mrpl-15, mrpl-16, mrpl-18, mrpl-19, mrpl-20, mrpl-21, mrpl-23, mrpl-24, mrpl-35, mrpl-39, mrpl-41, mrpl-48, mrpl-51,
mrpl-55, mrps-12, mrps-14, mrps-17, mrps-18.C, mrps-2, mrps-23, mrps-27, mrps-30, mrps-31, mrps-33, mrps-5, mrps-6, mrps-7, mrrf-1, mrt-1, msd-2, msh-2, msp-113, msp-142, msp-32, msp-33, msp-40, msp-45, msp-51,
msp-56, msp-63, msp-74, msp-77, msp-81, msrp-3, mstr-2, mtcl-1, mtcu-2, mth-1, mthf-1, mtig-1, mtm-10, mtm-5, mtp-18, mtre-1, mtrf-1L, mttu-1, mtx-2, mua-3, mua-6, mup-4, mus-101, mus-81, mut-14,
mut-15, mutd-1, mxl-2, myo-1, myo-3, myrf-2, mys-1, mzt-1, nabp-1, nac-1, nac-2, nac-3, nadk-2, nanp-1, nape-1, nars-1, nas-12, nas-13, nas-16, nas-17, nas-28, nas-3, nas-33, nas-5, nas-7,
nas-8, nas-9, nasp-2, natb-1, natc-2, nca-2, ncbp-1, ncr-2, ncs-1, ncs-2, ncs-3, ncs-4, ncs-5, ncx-10, ncx-2, ncx-3, ncx-5, ncx-6, ncx-8, ndk-1, ndua-13, ndua-5, ndua-7, ndub-11, ndub-2,
ndub-6, ndub-8, nduf-11, nduf-6, nduf-7, nduv-3, ndx-2, ndx-7, ndx-8, nekl-2, nemt-1, nep-1, nep-11, nep-15, nep-16, nep-18, nep-23, nep-25, nep-6, nep-7, nep-8, neto-1, nfi-1, nfm-1, nfs-1,
nfya-1, nfya-2, nfyc-1, ngat-1, nhj-1, nhl-2, nhr-100, nhr-103, nhr-109, nhr-11, nhr-114, nhr-119, nhr-12, nhr-120, nhr-121, nhr-122, nhr-123, nhr-124, nhr-128, nhr-13, nhr-130, nhr-136, nhr-137, nhr-139, nhr-141,
nhr-143, nhr-144, nhr-145, nhr-146, nhr-147, nhr-149, nhr-152, nhr-153, nhr-154, nhr-155, nhr-158, nhr-159, nhr-163, nhr-166, nhr-168, nhr-169, nhr-17, nhr-172, nhr-173, nhr-177, nhr-180, nhr-184, nhr-185, nhr-186, nhr-187,
nhr-188, nhr-192, nhr-198, nhr-199, nhr-202, nhr-204, nhr-205, nhr-206, nhr-207, nhr-208, nhr-214, nhr-215, nhr-221, nhr-222, nhr-225, nhr-233, nhr-236, nhr-237, nhr-238, nhr-242, nhr-246, nhr-247, nhr-248, nhr-249, nhr-250,
nhr-253, nhr-257, nhr-26, nhr-260, nhr-263, nhr-264, nhr-268, nhr-27, nhr-270, nhr-277, nhr-280, nhr-285, nhr-290, nhr-291, nhr-30, nhr-32, nhr-35, nhr-39, nhr-4, nhr-42, nhr-46, nhr-47, nhr-49, nhr-5, nhr-53,
nhr-54, nhr-56, nhr-60, nhr-61, nhr-63, nhr-68, nhr-7, nhr-71, nhr-72, nhr-75, nhr-77, nhr-78, nhr-86, nhr-88, nhr-91, nhr-94, nhr-96, nhr-98, nhx-2, nhx-8, nifk-1, nipa-1, nipi-4, nit-1, nkat-1,
nkb-2, nkcc-1, nlf-1, nlg-1, nlp-119, nlp-12, nlp-17, nlp-18, nlp-19, nlp-2, nlp-20, nlp-24, nlp-27, nlp-33, nlp-45, nlp-46, nlp-48, nlp-59, nlp-62, nlp-66, nlp-68, nlp-69, nlp-71, nlp-76, nlp-8,
nlp-80, nlp-88, nlr-1, nmad-1, nmat-2, nmgp-1, nmr-2, nmrk-1, nmt-1, nmur-2, nmy-1, nmy-2, nnt-1, noah-2, noca-1, nol-14, nol-56, nola-3, nop-1, nos-1, nos-3, nosr-1, npax-4, nphp-1, npl-4.2,
npp-1, npp-10, npp-11, npp-15, npp-18, npp-19, npp-22, npp-23, npp-27, npp-9, npr-1, npr-10, npr-11, npr-12, npr-13, npr-14, npr-16, npr-21, npr-22, npr-24, npr-25, npr-3, npr-32, npr-34, npr-35,
npr-38, npr-4, npr-44, npr-5, npr-6, npr-8, nprl-2, nprt-1, nra-2, nrd-1, nrf-6, nrfl-1, nrps-1, nrsn-1, nse-4, nspb-1, nspb-10, nspb-2, nspb-5, nspb-7, nspd-4, nspd-5, nspd-6, nspd-7, nspd-8,
nspe-5, nspe-6, nspe-7, nspe-8, nspf-2, nspg-1, nspg-11, nspg-3, nspg-4, nspg-6, nspg-9, nsph-1.1, nsph-1.2, nsph-2, nsph-4.1, nsph-4.2, nssp-1, nssp-13, nssp-21, nssp-22, nssp-23, nssp-24, nssp-28, nssp-33, nssp-35,
nssp-36, nssp-39, nssp-4, nssp-42, nssp-44, nssp-45, nssp-47, nssp-51, nssp-53, nssp-54, nssp-55, nssp-56, nssp-6, nssp-62, nssp-67, nssp-68, nssp-7, nssp-73, nssp-79, nssp-81, nssp-82, nssp-83, nssp-87, nssp-88, nssp-89,
nstp-5, nstp-8, nsun-1, nsun-2, nsun-4, nsun-5, nsy-4, ntc-1, nte-1, nth-1, ntl-2.2, ntl-4, ntr-1, nuaf-3, nuaf-7, nubp-1, nucb-1, nud-1, numr-1, numr-2, nuo-2, nuo-4, nuo-6, nurf-1, nxf-1,
nxnr-1, nyn-2, oac-1, oac-10, oac-17, oac-19, oac-21, oac-27, oac-29, oac-32, oac-34, oac-35, oac-4, oac-41, oac-43, oac-44, oac-46, oac-48, oac-50, oac-56, oac-6, oac-60, oac-8, oac-9, obr-1,
obr-2, ocam-1, ocr-3, oct-1, oct-2, octr-1, odd-2, odr-1, odr-10, odr-3, odr-8, oef-1, ogt-1, oig-2, oig-8, old-2, orai-1, orc-3, osg-1, osm-11, osm-3, osm-5, osm-6, osm-8, osm-9,
osp-1, osr-1, ost-1, osta-2, ostf-4, otpl-1, otpl-3, otpl-5, otpl-6, oxy-4, pabp-2, pac-1, pacs-1, pad-1, paf-1, pah-1, paic-1, pal-1, pals-10, pals-11, pals-15, pals-18, pals-20, pals-23, pals-25,
pals-28, pals-29, pals-3, pals-33, pals-34, pals-37, pals-4, pals-9, paml-1, pan-1, pap-1, pap-2, pap-3, par-1, par-3, parg-1, parn-1, parp-2, pas-1, pat-6, pat-9, patr-1, pax-2, paxt-1, pbrm-1,
pbs-2, pbs-5, pbs-6, pbs-7, pcca-1, pck-1, pck-3, pcn-1, pcp-3, pcp-4, pcp-5, pcs-1, pcyt-2.1, pdf-1, pdhk-2, pdi-1, pdi-2, pdi-3, pdk-1, pdl-1, pdxk-1, pdzd-8, peli-1, penr-1, pepm-1,
perm-5, pes-1, pes-23, pes-4, pes-5, pezo-1, pfas-1, pfd-1, pfd-5, pfd-6, pfk-1.1, pfk-1.2, pfs-2, pgam-5, pgap-3, pghm-1, pgp-1, pgp-10, pgp-11, pgp-12, pgp-13, pgp-3, pgp-6, pgp-7, pgp-8,
pgph-3, pgrn-1, pgs-1, pha-2, phac-1, phat-2, phat-3, phat-4, phat-6, phf-10, phf-33, phf-34, phka-1, pho-10, pho-12, pho-13, pho-5, pho-6, php-3, phy-2, pid-1, pid-3, pif-1, pifk-1A, pigc-1,
pigl-1, pigm-1, pign-1, pigq-1, pigt-1, pigu-1, pigx-1, pik-1, pink-1, pinn-1, pipp-4P, pitp-1, pitr-1, pitr-2, pitr-4, pitr-5, pkc-2, pks-1, plc-1, plc-4, pld-1, plg-1, plk-1, plk-2, plk-3,
pll-1, plp-2, plpp-1.2, plr-1, plx-2, pmk-1, pmk-3, pmlr-1, pmp-1, pmp-2, pmp-5, pmr-1, pnc-1, pnc-2, pnk-4, pnp-1, pnpt-1, pod-1, pola-1, pold-1, pold-2, pole-1, pole-3, pole-4, polg-1,
poml-4, popl-1, popl-7, pos-1, pot-3, ppat-1, pph-4.2, ppk-1, ppm-2, pps-1, ppt-1, ppw-1, pqbp-1.1, pqbp-1.2, pqe-1, pqm-1, pqn-15, pqn-16, pqn-18, pqn-20, pqn-21, pqn-22, pqn-27, pqn-36, pqn-37,
pqn-39, pqn-52, pqn-54, pqn-59, pqn-68, pqn-71, pqn-76, pqn-78, pqn-79, pqn-8, pqn-83, pqn-87, pqn-90, pqn-96, prcc-1, prdx-2, prdx-6, prg-1, prk-1, prk-2, prkl-1, prmn-1, prmt-1, prmt-4, prmt-6,
prmt-7, prmt-9, prp-17, prp-18, prp-21, prp-38, prp-40, prp-6, prx-11, prx-12, prx-13, prx-3, prx-6, psa-3, psd-1, psme-3, psr-1, pssy-1, pstk-1, ptb-1, ptc-2, ptc-3, ptd-2, ptp-1, ptp-3,
ptp-4A2, ptp-5.1, ptpn-22, ptr-13, ptr-15, ptr-17, ptr-19, ptr-2, ptr-20, ptr-24, ptr-3, ptr-9, pud-1.1, pud-1.2, pud-2.1, pud-2.2, pud-3, pudl-2, puf-4, puf-8, pugs-3, pugs-5, pugs-7, pugs-8, pup-3,
pxd-1, pxmp-4, pxn-1, pxn-2, pygl-1, pyp-1, pyr-1, pyt-1, pzls-1, qars-1, R01B10.3, R01E6.5, R01E6.7, R01H2.2, R02C2.1, R02C2.7, R02D5.4, R02E12.4, R02E4.1, R02E4.3, R02F11.10, R02F2.5, R02F2.6, R02F2.8, R03C1.1,
R03D7.15, R03E9.2, R03G8.4, R03G8.6, R03H10.1, R03H10.5, R03H10.6, R04A9.7, R04A9.9, R04B3.2, R04B5.1, R04B5.11, R04B5.5, R04D3.2, R04D3.3, R04D3.4, R04F11.3, R05A10.7, R05D3.5, R05D3.6, R05D3.8, R05D8.11, R05G6.10, R05G6.4, R05G9.1,
R05G9.3, R05G9R.1, R05H10.1, R05H10.7, R05H5.4, R06B10.2, R06B10.7, R06C1.4, R06C7.6, R06F6.8, R07A4.2, R07A4.4, R07B1.6, R07B7.10, R07B7.8, R07C12.1, R07C12.3, R07E3.6, R07E4.3, R07E4.5, R07E5.15, R07E5.5, R07E5.6, R07G3.7, R07H5.9,
R08A2.1, R08A2.2, R08C7.12, R08C7.8, R08D7.5, R08E3.2, R08E5.4, R08F11.4, R09A8.1, R09A8.2, R09A8.5, R09A8.9, R09D1.12, R09D1.13, R09E10.1, R09E10.2, R09E10.6, R09H10.5, R09H3.2, R102.11, R102.3, R102.4, R102.6, R102.8, R105.1,
R106.5, R107.2, R107.5, R107.9, R10A10.1, R10D12.15, R10D12.8, R10E11.6, R10E4.11, R10E8.2, R10E8.3, R10E8.5, R10E8.6, R10E8.8, R10E9.3, R10F2.4, R10F2.5, R10H10.3, R10H10.4, R11.4, R119.1, R119.5, R11A5.6, R11D1.2, R11D1.4,
R11E3.1, R11E3.2, R11F4.1, R11G1.1, R11G1.7, R11G10.4, R11H6.5, R12C12.6, R12C12.7, R12C12.8, R12E2.11, R12E2.13, R12E2.14, R12E2.15, R12E2.6, R12E2.8, R12H7.4, R13A1.1, R13A1.3, R13A1.7, R13A5.11, R13A5.15, R13A5.7, R13D11.11, R13H4.2,
R13H4.6, R13H4.7, R13H9.6, R144.10, R144.11, R144.6, R148.5, R148.7, R151.1, R151.4, R151.8, R155.3, R160.10, R160.3, R160.4, R160.6, R166.3, R186.3, R186.8, R52.4, R53.8, R74.2, rab-1, rab-14, rab-21,
rab-28, rab-35, rab-39, rab-6.1, rab-6.2, rab-8, rabi-1, rabr-2, rabs-5, rac-2, rad-54.L2, rad-8, rae-1, ram-2, ram-5, ran-2, ran-3, ran-5, rap-1, rap-2, rap-3, ras-2, rbc-1, rbf-1, rbg-2,
rbm-12, rbm-22, rbm-25, rbm-3.2, rbm-34, rbm-7, rbx-2, rcor-1, rde-1, rde-11, rde-12, rdy-2, rec-1, ref-1, ref-2, rege-1, rei-2, rep-1, rer-1, rev-1, rfc-1, rfc-3, rfc-4, rfk-1, rfp-1,
rft-2, rga-1, rga-5, rga-6, rga-9, rgl-1, rgr-1, rgs-11, rgs-8.1, rgs-8.2, rgs-9, rha-1, rhgf-1, rho-1, rhr-1, rhr-2, rhy-1, rib-2, ribo-1, ric-19, ric-4, ric-7, rict-1, rif-1.1, rif-1.2,
rig-5, ril-2, rilp-1, riok-1, riok-3, rlbp-1, rmd-5, rme-4, rme-6, rmif-2, rml-1, rml-3, rml-4, rnf-113, rnf-126, rnf-5, rnh-1.0, rnh-1.3, rnh-2, rnp-1, rnp-8, rnr-1, rnr-2, rnt-1, rocf-1,
rol-8, rom-1, rom-2, rom-4, rotr-1, rpa-1, rpap-3, rpb-4, rpb-8, rpi-2, rpl-10a, rpl-11.2, rpl-12, rpl-13A, rpl-14, rpl-23, rpl-24, rpl-26, rpl-30, rpl-36, rpl-37A, rpl-38, rpl-42, rpl-7, rpl-9,
rplp-2.1, rpn-11, rpn-2, rpn-6.2, rpn-8, rpn-9, rpoa-2, rps-15, rps-17, rps-19, rps-21, rps-25, rps-3, rps-3A, rps-9, rpt-2, rpt-3, rpt-4, rpt-5, rpy-1, rrc-1, rrf-3, rrsr-1, rsa-1, rsa-2,
rsd-6, rsf-1, rskn-1, rskn-2, rsl-24D1, rsp-2, rsp-4, rsp-6, rsp-7, rsp-8, rsr-1, rtfo-1, rund-1, ruvb-2, samp-1, san-1, sap-140, sar-1, sars-1, sars-2, sart-3, sas-5, sas-6, sav-1, sax-1,
sax-3, scav-1, scav-3, scav-5, scbp-2, scc-2, scc-3, scd-1, scl-1, scl-15, scl-17, scl-18, scl-20, scl-24, scl-25, scl-5, scl-8, scl-9, scp-1, scrm-1, scrm-2, scrm-6, scrm-8, scrt-1, sdc-3,
sdf-9, sdha-2, sdn-1, sdpn-1, sdz-13, sdz-14, sdz-15, sdz-16, sdz-18, sdz-19, sdz-25, sdz-30, sdz-31, sdz-33, sdz-35, sdz-37, sdz-4, sdz-5, sdz-6, sdz-7, sea-2, seb-2, sec-10, sec-11, sec-16A.2,
sec-22, sec-24.1, sec-3, sec-31, sec-61.G, secs-1, sedl-1, sek-6, sel-10, sel-12, sel-13, sel-2, sel-5, sel-7, sel-9, seld-1, sem-2, sem-5, semi-1, sepa-1, ser-1, ser-2, ser-4, ser-6, ser-7,
serp-1.2, serr-1, sesn-1, set-10, set-11, set-12, set-15, set-17, set-22, set-26, set-29, set-32, set-4, set-8, set-9, sex-1, sfa-1, sfrp-1, sft-1, sft-4, sfxn-1.2, sfxn-1.4, sfxn-1.5, sfxn-2, sfxn-5,
sgca-1, sgn-1, sgo-1, sgt-1, shk-1, shn-1, shpk-1, siah-1, sid-5, sike-1, sipa-1, sir-2.2, sir-2.3, sir-2.4, ska-1, ska-3, skat-1, skpo-1, skpo-2, skpo-3, skpt-1, skr-14, skr-16, skr-17, skr-18,
skr-19, skr-20, skr-21, skr-3, skr-7, skr-9, slc-17.2, slc-17.8, slc-25A18.1, slc-25A18.2, slc-25A26, slc-25A29, slc-25A51, slc-30A5, slc-30A9, slc-36.2, slc-36.3, slc-36.5, slcf-1, slcr-46.1, slcr-46.2, sld-2, slfl-4, sli-1, slmp-1
